Organism: Macaca mulatta
Source: Gene Ontology annotations
Aspect: biological process
Evidence codes: IEA electronic annotation

Genes annotated directly (1):
- NRP2 (neuropilin 2): involved in, IEA

GO term: vestibulocochlear nerve structural organization
The process that contributes to the act of creating the structural organization of the vestibulocochlear nerve. This process pertains to the physical shaping of a rudimentary structure. This sensory nerve innervates the membranous labyrinth of the inner ear. The vestibular branch innervates the vestibular apparatus that senses head position changes relative to gravity. The auditory branch innervates the cochlear duct, which is connected to the three bony ossicles which transduce sound waves into fluid movement in the cochlea.
Identifier: GO:0021649
Synonyms: vestibulocochlear nerve structural organisation
Parent terms: is a cranial nerve structural organization; part of vestibulocochlear nerve morphogenesis
